Organism: Homo sapiens
Source: Enrichr library DepMap WG CRISPR Screens Broad CellLines 2019
Set type: genes whose CRISPR knockout reduces the fitness of a cancer cell line
Resource: https://depmap.org/

Genes (356):
ABCB10, ABT1, ACD, ACTG1, ACTL7A, ADAR, ADAT3, ADNP, AHCYL1, AKIRIN1, ALG12, AMY2A, ANKRD11, AP1G2, ARHGAP11B, ARID3A, ARPC2, ATAD3B, ATP2C1, ATP5F1A, ATP5MG, ATP5PB, ATP5PF, ATXN7L3, BAMBI,
BAZ1B, BCAN, BEND3, BIRC6, BMPR1A, BRAT1, BRD1, BRD2, C11orf68, C3orf38, CAMLG, CARS2, CBFB, CBLN1, CCDC78, CCNC, CCS, CDC25B, CDH5, CDK2AP2, CDK4, CEBPB, CENPP, CEP55, CEP68,
CHLSN, CIRSR, CIT, CKAP2, CLPB, CNIH1, COA5, COA6, COP1, COQ7, COX10, COX11, COX19, COX4I1, COX6A1, COXFA4, CPD, CSDE1, CTAGE9, CTC1, CTDNEP1, CTDSPL2, CTU1, CUL7, CYB5B,
DARS2, DDI2, DERL2, DET1, DHX35, DIDO1, DIPK1A, DNAJB6, DNMT1, DOCK7, DPF2, DPH1, DPH2, DPH5, DPPA2, DPPA3, DUSP11, EAF1, EEF1E1, EFR3A, EHMT1, EIF3J, EIF5AL1, ELOVL1, ELP4,
EMC2, ENSA, EXT2, FAM229A, FANCF, FASTKD4, FCGR1BP, FOSL1, FOXF1, FOXK1, FOXRED1, GATC, GET4, GGT1, GLRX3, GOLGA6B, GOLGA6L6, GOLGA8R, GPATCH1, GPHRA, GPI, GPR137, GTPBP10, H2BC18, H2BC21,
H2BC3, HAX1, HEATR3, HMBS, HNRNPCL1, HS6ST1, HSPA13, IBA57, ICMT, ILK, INO80B, INS, IPO5, IRF1, ITGAV, ITGB5, KCNK4, KIAA1143, KIF18B, KIF2C, KRAS, KRTAP4-7, KRTAP9-4, KRTCAP2, LARP1,
LCE1E, LIMS1, LIN52, LIN54, LSM10, LTBP3, LUZP1, LYPD2, LYRM2, MALSU1, MAPKAP1, MCM10, METTL23, MEX3A, MGAT1, MIMS1, MOK, MRM2, MRPL1, MRPL22, MRPL23, MRPL24, MRPL30, MRPL37, MRPL42,
MRPL44, MRPL46, MRPL48, MRPL51, MRPS18C, MRPS2, MRPS28, MRPS30, MT2A, MTERF3, MTERF4, MTG1, MTRF1L, MYCBP, NARS2, NBPF15, NCOA4, NDUFA9, NDUFAF1, NDUFAF7, NDUFB2, NDUFB3, NDUFB9, NDUFC2, NDUFS1,
NDUFS3, NDUFS8, NDUFV2, NEMF, NFE2L2, NGRN, NPM3, NSD1, NSUN4, NTF3, NUBPL, NUFIP1, OBP2A, ODR4, OGFOD1, OPA1, OR4N2, OSBP, OXA1L, P3H1, PARL, PARN, PCNX3, PDCD6IP, PDE12,
PDS5A, PEF1, PFDN4, PIGH, PIP5K1A, PITRM1, PNRC2, POLG, PPIAL4D, PRAMEF17, PRAMEF5, PRODH, PRPF39, PRSS50, PSAT1, PTCD1, PTMA, PYGM, RAB18, RAB1A, RAB1B, RANBP3, RBSN, RELA, RFX5,
RHEB, RNH1, RPL13A, RPL26L1, RPP25L, RPUSD3, RPUSD4, RUNX2, SAMD4A, SCAF4, SCNM1, SEC23IP, SEPHS1, SET, SFR1, SGPP1, SLBP, SLC1A5, SLC26A8, SLC2A1, SLC31A1, SLC35B2, SLC39A10, SLC3A2, SLC4A5,
SLC4A7, SLX9, SMUG1, SNAP29, SNRPA, SNRPB2, SP3, SPDYE1, SREBF1, STN1, STRA13, STUB1, SUCO, SUDS3, SYT15, SYVN1, TAF12, TAF1A, TAF4, TAF6L, TAPT1, TBC1D20, TEAD1, TEPSIN, TFB1M,
TIMMDC1, TIPRL, TM7SF2, TMED10, TMED9, TMEM127, TMEM208, TMEM240, TMEM82, TMT1A, TNFRSF8, TNS3, TRAPPC13, TRAPPC2L, TRIM49C, TRIT1, TRMT10C, TRMT6, TRMT61A, TRNP1, TRUB2, TSC22D2, TVP23C, UBALD1, UBE2G2,
UBIAD1, UCHL5, UFSP2, UPF3A, UQCC1, UQCC2, UQCC3, USP19, UXS1, VDAC1, VPS45, VPS4A, VWA1, WARS2, WASHC3, WBP1L, WDR83, WHAMM, WRAP53, YME1L1, YWHAZ, ZC3H10, ZC3H11A, ZC3H3, ZC3HAV1,
ZNF133, ZNF335, ZNF593, ZNF622, ZNFX1, ZNRD2

Set: SF295
